Organism: Homo sapiens
Source: Harmonizome dataset PFOCR Pathway Figure Associations 2023
Set type: pathway

Genes (7):
- ATM (ATM serine/threonine kinase)
- BAX (BCL2 associated X, apoptosis regulator)
- BRCA1 (BRCA1 DNA repair associated)
- E2F1 (E2F transcription factor 1)
- MDM2 (MDM2 proto-oncogene)
- MRE11 (MRE11 double strand break repair nuclease)
- RAD50 (RAD50 double strand break repair protein)

Set: PMC3132181__F1
Analysis of Individual Molecular Events of DNA Damage Response by Flow and Image Assisted Cytometry (Pathway Figure Optical Character Recognition, )
Study: PMC3132181
Link: https://pfocr.wikipathways.org/figures/PMC3132181__F1.html
